Organism: Homo sapiens
Source: Enrichr library Rummagene kinases
Set type: gene sets mined from supplementary tables of open-access papers
Resource: https://rummagene.com/

Genes (171):
ABI3BP ADAM9 ADGRG2 AGER AHCY ALPG ALPI ALPP ANPEP APOF APOM ARPC4 ASAH1 ASS1 ATRN AXL BCAM BGN BID C2CD2L CACNA2D1 CADM1 CADM4 CALU CANT1
CD160 CDH19 CDH20 CHMP5 COL5A3 COMP COX6B1 CPM CRB2 CTSA CTSB CTSC CTSD CTSH CTSO CTSZ CUBN DCBLD1 DCHS1 DNASE1 DNASE2 DNER DPP4 DPP7 DSC3
EGFR ENPEP ENPP4 ENPP6 EPHB3 ERN1 FAM234A FAT4 FCER2 FDX1 FGFR1 FGFR3 FKBP1A FKBP1C FREM2 FSTL1 FUCA1 FUCA2 GALC GALNT1 GBA1 GGT6 GLB1 GM2A GPC4
GPD1 HEXA HEXB HLA-DRB1 HLA-DRB3 HLA-DRB4 HLA-DRB5 HMCN1 HP HPR HSPD1 ICAM1 IL1R2 ISM2 ITFG1 KIRREL1 KLK1 KLRD1 LAMB2 LAMC1 LAMP3 LDLR LRRC25 LY75 LY75-CD302
LYPD1 MADCAM1 MAN1B1 MAN2B1 MEGF8 MELTF MRC2 MRGPRF MST1 MST1L MYRF NAGA NAGLU NAPSA NEU1 NFASC NPC1L1 NPR1 NTM PCSK1N PDGFRA PDGFRB PECAM1 PF4 PF4V1
PLA2G15 PLXDC1 PNP PODXL PODXL2 PPT1 PRDX3 PTGR1 PTK7 PTPRK PVR QPRT RNASET2 RTN4RL2 SDC4 SDF4 SEZ6L2 SIGLEC1 SIGLEC24P SIGLECL1 SLC17A5 SLC35F6 SLC39A14 SLC3A1 SLURP1
SMPD1 SMPDL3A SMR3B SORT1 SPOCK2 SPPL2A STAB2 STOM SYPL1 TAC3 TACSTD2 TCTN3 THBD THBS1 TINAGL1 TMEM106A TMEM106B TMEM192 VPS4B VWA1 VWF

Gene set: PMC7933820-EMMM-13-e13257-s006.xlsx-Columbia LRRK2 Vs LRRK2--Gene Names LRRK2
Study: PMC7933820
